# PMC4636226-pone.0141171.s004.xls-Genes Down mRNA-Unnamed 21

Organism: Homo sapiens
Source: Enrichr library Rummagene signatures
Set type: gene sets mined from supplementary tables of open-access papers
Resource: https://rummagene.com/

Labelled down (588):
AAK1, ABCA7, ABCF3, ABCG1, ABHD17B, ACIN1, ACTN1, ADNP2, ADPRS, AFF4, AHCTF1, AKAP8, ALG13, AMPD2, ANAPC2, ANKHD1, ANKHD1-EIF4EBP3, ANKRD12, ANKRD13D, ANO9, AP1G1, ARFGAP1, ARHGEF18, ARHGEF7, ARID4B,
ARID5A, ARIH1, ARRDC2, ASB8, ASXL1, ATG16L1, ATG16L2, ATG4D, ATG9A, ATP13A1, ATP2B1, ATXN1L, ATXN7, B4GALT1, BACH2, BAZ2A, BBX, BCL11B, BCL3, BCL9L, BCLAF1, BIRC3, BMAL1, BPTF, BRD1,
BRD4, BROX, CAMK2D, CARMIL2, CASP8, CCAR1, CCDC88C, CCNH, CCNL1, CCNL2, CCNT1, CCNT2, CCR4, CCR7, CD28, CD5, CD83, CDK11A, CDK11B, CDK12, CDK16, CDK17, CDKN1A, CDKN1B, CDR2,
CEBPZ, CELF1, CELF2, CEMIP2, CERK, CFD, CHD1, CHD2, CHD8, CHERP, CIRSR, CLASRP, CLK1, CLK3, CLK4, CNOT6L, CNTRL, COG1, COG3, COQ8A, CORO7, CREBBP, CREBZF, CREM, CRNKL1,
CRY2, CRYBG1, CSGALNACT2, CSNK1D, CTC1, CTDSPL2, CTNNB1, CUL5, CXCR3, CXCR4, DBF4, DCAF15, DCAF8, DCTN4, DCTN6, DDIT3, DDX17, DDX56, DDX6, DENND4B, DENND6A, DGKA, DGKD, DHRS3, DHX15,
DHX30, DHX36, DHX38, DHX8, DIP2A, DIS3, DIS3L2, DMTF1, DNAJB6, DOCK10, DPH1, DUS3L, DUSP11, DYNLT1, EDC4, EIF1B, EIF2AK3, EIF2B5, EIF5, EML4, ERCC3, ERCC5, ETF1, EZH1, EZR,
FAM177A1, FAM193A, FAM193B, FAM76B, FANCA, FASN, FASTKD5, FBXL3, FBXO3, FBXO33, FBXO34, FCER1A, FCHO1, FCHSD1, FHIP2B, FNBP4, FOSL2, FOXK1, FOXP1, FRAT1, FRYL, FTH1, FURIN, FZR1, G3BP2,
GABARAPL1, GABARAPL3, GADD45A, GADD45B, GET4, GGA3, GIGYF2, GLUL, GMEB2, GOLT1B, GOSR1, GPCPD1, GPR132, GPR18, GPR183, GRAMD1A, GSPT1, GTF3C1, HAUS3, HBP1, HDAC10, HECTD1, HERC1, HGS, HIF1A,
HIP1R, HIPK1, HIVEP1, HLA-DQB1, HLA-DQB2, HLA-DRA, HNRNPH1, HSPA13, HSPA9, ICOS, IFNGR1, IFRD1, IKZF5, IL11RA, IP6K1, IQSEC1, IREB2, IRF2BP2, IRS2, ISCA1, IST1, ITGA5, ITPKB, JADE1, JAK3,
JMJD1C, JMJD6, JOSD1, JUND, KANSL2, KAT6A, KBTBD2, KCNQ1, KCTD5, KDM2A, KDM3A, KDM3B, KDM6A, KDM6B, KHNYN, KLF16, KLF3, KLHDC2, KLHL24, KMT2D, KMT2E, KRT1, LEPROTL1, LFNG, LIMK2,
LMBR1L, LPIN1, LRIG1, LRRC37A, LRRC37A2, LRRC37A3, LRRC37B, LTBP3, LUC7L, LUC7L3, LYPD3, LZTR1, MACF1, MADD, MAFK, MAML2, MAN2C1, MAP2K7, MAP3K14, MAP4K4, MAPK8IP3, MAU2, MBIP, MED13L, MED17,
MED6, MEF2D, MEPCE, METRNL, METTL16, MGAT5, MIDEAS, MIDN, MMS19, MPP7, MTERF4, MTFP1, MTMR6, MUTYH, MXI1, MYBBP1A, MYO15B, MYO9B, NAA16, NAMPT, NAXD, NBEAL2, NCOA5, NCOR2, NDEL1,
NDST2, NECAP1, NEMF, NFE2L2, NFKB1, NFKB2, NFKBIZ, NFRKB, NGDN, NIPBL, NISCH, NLRC5, NLRP1, NOL11, NOL4L, NOL8, NOP2, NR1D2, NR2C2, NR3C1, NR4A1, NR4A2, NUMA1, NUP153, NUP54,
NXF1, OGA, OGT, OSBP, OSER1, P2RY10, PAFAH1B2, PAG1, PAN3, PASK, PCNX3, PDCD4, PDE4B, PDE4D, PDP1, PELI1, PER1, PFKFB3, PGGHG, PGRMC2, PHF12, PHF3, PHRF1, PIK3CA, PIK3CD,
PIK3IP1, PIK3R1, PIK3R5, PILRB, PIM3, PIP4P1, PKD1, PLA2G6, PLCD1, PLCG1, PLEKHA2, PLK3, PNN, PNPLA2, PNPLA8, POLR3E, POLRMT, PPAN, PPAN-P2RY11, PPARD, PPIG, PPP1CB, PPP1R16B, PPP4R3A, PRDM2,
PRP4K, PRPF38B, PRPF39, PRRC2C, PTCD3, PTGER4, PTP4A1, PWP2, QRICH1, R3HDM2, RAB11FIP4, RAB21, RAB30, RAB8B, RAE1, RANBP2, RANGAP1, RAPGEF6, RASGRP2, RB1CC1, RBBP6, RBM25, RBM38, RBM39, RBM5,
RELA, RERE, REV1, REXO1, RFC1, RGCC, RGS1, RGS2, RHOT2, RNF125, RNF166, RNF19A, RNF25, RNF4, RNF44, RNMT, ROCK1, RORA, RPS26, RPS26P11, RRN3, RRN3P2, RSRC2, RSRP1, S100B,
S1PR1, SAFB2, SAMSN1, SART3, SBNO2, SC5D, SCAF8, SDCBP, SDE2, SEC14L2, SECISBP2L, SELENOK, SELENOO, SEMA4D, SERINC1, SERINC5, SESN1, SESN3, SETD1B, SETD2, SETD5, SF1, SFI1, SFPQ, SFXN1,
SGSH, SGSM2, SGTB, SIK1, SIK3, SIN3B, SIRAL2, SIRT1, SKI, SLA, SLC12A6, SLC12A7, SLC16A3, SLC20A1, SLC25A45, SLC2A14, SLC2A3, SLC38A2, SLC5A6, SLC7A5, SLC8B1, SMAD4, SMAD7, SMNDC1, SMPD4,
SNN, SNRK, SPEN, SPPL2B, SPTBN1, SPTY2D1, SREBF1, SREK1, SRGN, SRRM1, SRRM2, SRRT, SRSF11, SRSF2, SRSF6, STAT3, STK4, SUN1, SUPV3L1, SYAP1, TAMALIN, TARDBP, TBC1D10A, TBC1D15, TCERG1,
TCP11L2, TENT4B, TENT5C, TFIP11, TGFBR2, TGIF1, TGIF2, THAP7, THRA, THRAP3, THUMPD1, TIAM1, TIMM10B, TIPARP, TLE3, TLK2, TM2D3, TMC8, TMEM131L, TMEM204, TMEM245, TMEM259, TMEM63A, TNFAIP3, TNFRSF10A,
TNFRSF10B, TNFRSF10C, TNFRSF10D, TNFRSF25, TNIK, TNRC18, TOE1, TP53BP2, TPCN1, TRABD, TRAF1, TRAPPC14, TRIM13, TRMO, TRMU, TSHZ1, TUBA4A, TUBGCP6, TUT4, TYK2, UBE2B, UHRF2, UPF1, USF1, USP11,
USP20, USP3, USP36, USP47, VAMP1, VIRMA, VPS37B, WDR20, WDR33, WDR43, WDR48, WDR74, WHAMM, XAB2, YJU2B, YLPM1, YPEL5, YWHAG, ZBED5, ZBTB17, ZBTB18, ZBTB7A, ZC3H12A, ZC3H12D, ZC3H13,
ZC3H7A, ZFP36, ZFYVE27, ZMIZ2, ZNF274, ZNF276, ZNF3, ZNF362, ZNF395, ZNF644, ZSCAN18, ZSCAN25, ZZEF1

Study: PMC4636226
